# RT-112

Organism: Homo sapiens
Source: Harmonizome dataset Klijn et al., Nat. Biotechnol., 2015 Cell Line Gene Expression Profiles
Set type: cell line
Association: gene-cell line associations by differential expression of gene across cell lines
Measurement: gene expression by RNA-seq

Human urinary bladder transitional cell carcinoma established from the transitional cell carcinoma histological grade G2 excised from a female patient with untreated primary urinary bladder carcinoma in 1973. (BRENDA Tissue and Enzyme Source Ontology, BTO_0003724)

High expression (497):
MPRIP, RAI1, TACC3, SHMT1, PDXK, DRG2, B9D1, SNORD119, PROM2, TMEM129, TVP23B, EDARADD, ADORA2B, GRK4, EPN2, TOM1L2, LLGL1, CRYZL1, GALNT1, FLII, GID4, HSF2BP, COPS3, SLC29A3, FZD6,
FGFR3, PEMT, NECTIN1, MIEF2, ACOT11, TVP23C, PTGES, ALKBH5, VILL, ZNF704, TINAGL1, TNFRSF21, SMCR8, ACER2, ITPRIPL2, FOXO3B, ANKRD65, SRC, ZNF440, MOB3C, CTSH, SLBP, RXRA, INO80C, LOC100507131,
DUOX1, TAGLN2, SH3BP1, MORC3, AKAP10, MED9, USP16, FAM151A, CAMK2G, CSTB, CFAP45, MAPK7, MICALL1, LYPD3, MIR4720, SUDS3, BLCAP, SNX31, CHAF1B, PCGF3, PIGG, PIGL, PCED1B, PFKL, LPCAT2,
ZNF436, PLCD1, RPRD1B, BPGM, PI4KAP2, NEK7, PTGER4, PGM2, ATPAF2, CAPS, DAAM1, FER1L4, DTX4, SAMD9, GABPA, SSNA1, IKZF2, KRT7, RGS12, TMEM11, C22orf23, CROT, NELFB, SACK1G, THEM6,
MAEA, SLC31A2, OTUD1, ZNF624, ATP5ME, MEAK7, TUBB1, WDR1, RRP1, TRAK1, ARHGEF18, SLC2A9, RNF4, ADA, PAQR7, GNA15, PDLIM1, RIPK4, ZNF286B, TRAFD1, SLC9A1, TMC7, BAK1, SYTL4, PLCXD2,
SELENOW, NAA50, IFT25, ENTPD3, DGAT2, SLC5A10, GART, TRAPPC10, SKIL, SYPL1, DHX15, RAPGEFL1, GAN, DNAJA4, PLXNA1, GINS1, MEST, GLTP, PI4KAP1, NCOR1, DPY19L4, HAUS3, MAMDC4, TMBIM1, PLPP1,
EEA1, SLC19A1, PRPSAP2, VPS29, CAMK2N1, UPK2, TP53TG1, NDFIP2, SNORD49A, TMTC3, NUP37, U2AF1, BCAP31, FAM13A-AS1, USP47, CYSRT1, DIPK2A, ATP5PO, ARAP2, ARPC2, FBLN1, NDUFA12, PAXX, MVK, SPICE1,
ABHD5, FAM13A, NET1, ANAPC2, PRXL2A, CORO2A, LOC100130547, LGMN, DHRS7B, DHRS3, ZSWIM7, SIK1, GID8, KDM1A, DIP2A, MRFAP1L1, MAOA, TOP3A, MKNK1, PLEKHA7, H19, LRPAP1, SERINC2, TTC19, WDR4,
PRICKLE4, RHOBTB3, PACRGL, ASCC2, LETM1, MMRN2, GCN1, HMGN1, DONSON, RPLP0, PTPRU, C1QTNF6, PMEPA1, CHMP4B, CIMAP2, BCAT2, INPP5A, TMEM40, ZNF552, SPATS2L, GAPDH, ADD1, MKNK1-AS1, AMIGO2, PDK3,
LRP11, MICAL2, ALDH1A3, PDZK1, FBXW9, SLC37A2, SETD4, AGPS, CNKSR1, LY6E, TRIM16, LIPA, SLC2A12, RAET1G, ARHGAP23, DTNB, CHAD, EDF1, ACAA1, CTBP1-AS, MIS18A, NIPAL1, FAT2, PERP, EPPK1,
SREBF1, VAPB, FAR1, SLC37A1, CTBP1, ATP5PF, PI4K2B, SLC60A2, ACOX1, NRG4, OCIAD1, ALS2CL, SAPCD2, GAREM1, SON, PLEKHG3, PSMC6, ASCC3, FAABTP, PLIN4, GPR157, TMEM203, PEDS1, YWHAB, ACOX3,
NNAT, SOX7, KRT10, S100A2, FGD5, ZNF488, ZNF286A, DYNLL1, PSMA7, IFFO2, A4GALT, HACL2, FMR1, PLCE1, NEDD1, ZNF812P, SLAIN2, ERMP1, FRMD3, ZNF846, APOL6, MRPL39, TNIP2, MAPRE3, WFS1,
PSCA, ATP2A2, VCP, SNX33, GATA3, ZNF436-AS1, JUNB, CENPK, CRYBG2, CAST, OSTF1, HEMK2, VWA1, GRHL1, IGFBP3, SPACA6, USP31, HIF1A, ELF4, S100A14, DBI, SLC35D1, ENTPD3-AS1, SAMD15, MYCL,
ARFGEF1, POLR3B, ZNF341, FBXW5, ID1, SDC1, RAET1E-AS1, CHMP2B, FOXC1, SCPEP1, UBE2D1, CTDSPL, DPCD, FURIN, SMIM11, TRMT44, PARD6G, SNRPF, ABCC5, PLCH2, S100A5, CFAP57, SEPTIN8, DRC3, FMR1-AS1,
TCAF2, NORAD, SPECC1, PAG1, RHBDL2, ZNF219, STK35, VANGL1, EVPL, ITGB4, UBE2K, FAM174B, SIM2, ZDHHC20, KREMEN1, TUBB4B, ZDHHC3, OSBP2, TMED2, TNFAIP2, HS6ST1, RNF149, MAPK13, KIAA0232, MRPS6,
TIAM1, GRPEL1, CAB39L, MAP2K3, EXOC6B, SUMO3, SMIM5, SDCBP2, CAPN1, SSH3, ARL6IP4, LOC100506499, LTN1, TASP1, TRPM2, SLC41A3, PSMG1, ZNG1A, ILRUN, ARFRP1, LOC401127, CARD10, MGME1, ANKDD1A, ZNF813,
FGD5-AS1, MRFAP1, NDRG2, TNS4, SORL1, UBL4A, USP22, TINCR, SLC45A3, EEIG2, THBS1, ACSL5, RPS17, PLEKHG6, BAD, RYK, STAP2, INAVA, PCSK6, SGPL1, RNASEL, EMP2, SACK1D, PTK2, CCNYL1,
GCOM1, ACSF2, TRIM7, CTNND1, FGD3, TMEM50B, OSER1, VSIG10, MYO1B, LOC730081, PIR, COMMD8, MEX3D, SNORD89, COQ7, AP1S3, SESTD1, LIMK2, RPEL1, TVP23C-CDRT4, HLCS, C2CD2, NHSL3, PIR-FIGF, ARAP3,
TMX2-CTNND1, SLC30A1, ANKS1A, SLC75A1, PDE8A, PRRG4, GNE, GOLGA7B, CTNNB1, FAM53B, ACSBG1, SLC12A6, PWWP2B, EPN3, PHPT1, DNAJC5, ITCH, LOC93622, RN7SL2, TCP11L2, TCTN2, CFAP298, PGCKA1, NAPRT, HIC2,
LMBRD1, DNM2, ZNF385A, PTPRK, PXMP4, SRGAP3, MFSD2A, YWHAZ, CSE1L, ABCA12, COL12A1, EMP1, SHC1, PYGL, SNORD65, ZDHHC6, MAVS, BTBD10, TMEM250, MIR4775, SPC24, IFNAR1

Low expression (494):
CCDC171 PTGR2 PSIP1 RABEP1 SLC23A2 LOC730098 ACOT1 KLHDC8B SLC25A20 R3HDM1 PELP1 RFX5 AGTPBP1 SLC9B2 SLC25A35 FAM86DP ATXN7 SLC16A1-AS1 CFAP97 STARD4-AS1 NLGN3 IFRD1 RCCD1 NLRX1 DVL2
FTCDNL1 DDR2 LSM1 NREP LOC283887 STAR PGM1 CEND1 ANKAR DCP1A CASD1 RANGRF PRELID3A NLRC3 USP4 CCDC122 MIP RNASEK MYO1G IFT38 ZBED3-AS1 PPM1M GRIN2C TPK1 CTDNEP1
MAP3K7CL TSPYL2 CYP27A1 TFAP2E RTN4RL2 ACAA2 RNASEK-C17orf49 ADORA2A-AS1 UBE2G1 THAP9-AS1 UNC13A COLGALT2 FAM86FP SLC4A9 FAM167A ZC2HC1C STOM ARRB2 KCNN1 FXR2 FCGRT PHF23 BAG2 BTN2A2 SKOR1
RDH12 H2BC15 TIMM10B ERC1 GULP1 SNUPN CTC1 SERPINB1 LOC100130219 RBM6 GABARAP SNPH SBDSP1 RASGRF2 PDHB EGR2 ZNF22-AS1 ALDH7A1 ANK1 RNF115 ZBTB47 ASTN2 H2BC11 TRIM4 FOXN2
STX1B DDIT3 TRPV1 VWA5A SERTAD2 RGS5 RAB33B CHAC1 PARP6 ATP6V1B2 ZNF281 STARD4 SRR EIF5A2 REEP2 APLN SNAI1 MTAP BAG4 PDCD4-AS1 CLGN RANBP10 PKN1 ORC4 FKBP10
GNRHR PTPN23 ENO3 ZFP91 NT5DC3 DERL2 LOC145783 MTRNR2L1 IP6K2 PAK1 CYB5D1 GPAT4 PNPLA7 DALRD3 MIR3911 C17orf100 M1AP SNHG32 GHDC EPC2 SLC25A23 SIK3 KCTD6 CORO6 TAF10
NSUN4 CREB5 LOC100128164 CAMTA2 NDUFA10 LACC1 SLC9A6 SELENOM MYH15 ANKFY1 MELTF EGR1 ADAM32 MEF2D POU2F2 PLEKHA4 TP53INP2 PDE4C NSRP1 PPP4R2 ANK2 STXBP1 BRSK1 AP3M2 SPRED3
RBBP8 TMEM131L DUSP12 HLA-DMB NDUFV3 TCP10L ASNS TAF6 SOX12 SLC16A1 IP6K1 NAV3 JADE1 RASSF1 PKN3 PALS2 FBXO43 RGS9BP GLRX TENT5B DNAJC6 PNMA1 CA12 CHDH HHIPL2
RPPH1 ARHGAP17 TSR1 FAM131A PARVB BCL6B METTL16 DCK LOC645513 NRSN2 SLC26A4 FAM86B3P DLX1 SLC39A14 FSD1L DNAH12 VWCE MRM3 MERTK GRAMD1B VAMP2 RELB PITPNA TPP1 ARIH2
KCNAB2 GOLGA7 NOAZFP DHX33 LOC100128288 SLC22A1 ECI2 TRPS1 NDUFAF3 CILP2 TUBA8 GUCY2C STX8 KAT6A FAM171A1 ARHGAP9 H4C8 CLIC2 MTMR12 SBF2-AS1 SDHAP3 ZNF232 ZBED3 ELP5 H3C4
RNF216 DCUN1D4 FNTA SEMA3F-AS1 ASH2L ABL2 RPP14 MCPH1 TEX56P SIRT3 ROPN1L DEAF1 PPAT LOC100505942 NUDT6 WFDC21P NME3 PEX5 CIART DNAH1 LINC00847 LPAR6 REV3L OSBPL6 RN7SK
POU6F1 TRIM36 LOC493754 RBM5 GUSBP2 RTKN PLCH1 UBE2D4 SMIM19 PHETA2 BRF2 ZNF22 LENG9 AMOT PSAT1 GRB10 CIBAR1 UBE2Q2P1 NR3C2 KCTD13 RAPGEF2 PIP5K1A THEM4 MGARP COLQ
PECR PPP2R5B INTS12 PLEKHG4 ARPIN SCARF2 DEMA1 DHX30 NCBP3 POLR2J4 ZNF546 RPAIN NRCAM BMP2K SPAG7 MRNIP SIPA1 USP19 TRIM54 RAB42 NUP98 ZFP91-CNTF BDNF VPS11 DOCK10
ISG20 POGZ LOC390937 GAB2 SLC25A37 USP13 GLOD4 TIMM22 QRICH1 GMPR TLR9 ALDH2 CCDC51 WRN MYEF2 INTS9 DENND5B ZSCAN21 PTGR1 CREB3L1 LOC284023 CDH4 FBXO4 FHIP1B CSRNP2
DOK1 GNG7 OSCAR SCO1 SPNS2 ATP8B2 H2AC7 ETV1 SLC25A11 TLCD5 SDAD1 PTPRG-AS1 PTCH2 C12orf75 CDC42EP2 INTS6L MYLK3 PARD3B SPAG16 CAMK2D PDE12 ABCB6 THOC7 KHDC1 MESP1
USP32 MRPL10 CNTNAP1 H2BC13 CHST5 RCN3 CHMP7 LYSMD2 NLRC4 LINC01816 CFAP96 WBP11P1 MAK16 UAP1 SENP3-EIF4A1 GPR162 TM2D2 SYN1 VPS53 ASRGL1 RAB3IL1 DDHD2 RHOA WDR82 RPSAP9
KCNJ5-AS1 CTNS CHN1 B3GAT3 TNKS FAM222B POGLUT3 BCL9 GARS1 TBKBP1 WDR6 SAMD14 SENP3 TRIB3 SLC6A16 RCHY1 CHRNB1 HCG11 SMG6 SLC2A11 NR4A1 NIM1K FGF2 TTI2 ALOX12B
RAB3GAP2 IFITM1 SNX25 SCML2 SNAI3-AS1 ALDH1L2 RBM20 TMEM25 C1QTNF3-AMACR ATG12 AQP6 POLR2B PAFAH1B1 TBC1D13 CRACD MIS12 FNIP1 VPS37A H2BC17 MVP ANXA6 IFI27L1 LRRK1 TCN2 IKBKB
GSTA4 GPS2 ST20-AS1 SLC6A9 DNAH11 WIPI2 LPXN MTRNR2L8 ADAP2 H2BC18 TRAPPC1 LOC730101 NRSN2-AS1 EIF4A1 BICD1 LOC654342 TMEM268 ATXN2L ABCA3 MAP2K4 C11orf16 RAP1GDS1 DCP1B CPLANE1 REPIN1
SLC25A4 SLC4A8 CITED1 MT1E TP53I13 ACE CBLL1 GREB1 DBNDD1 CD14 RORA LOC100506023 SNTB1 COX11 SGTB MCM6 ADORA2A BDNF-AS RO60
